Organism: Mus musculus
Source: miEAA, GO Annotations mature

microRNAs (1):
mmu-miR-200b-3p

microRNA set: negative regulation of cell migration (GO:0030336)
